photoreceptor cell development
Xenopus laevis, Gene Ontology annotations

Development of a photoreceptor, a cell that responds to incident electromagnetic radiation, particularly visible light.

Identifier: GO:0042461
Synonyms: photoreceptor morphogenesis
Parent terms: is a neuron development; part of photoreceptor cell differentiation
Aspect: biological process
Evidence codes: ISS sequence or structural similarity

Genes annotated directly (1):
- arl3.S (ARF like GTPase 3 S homeolog): acts upstream of or within, ISS
